# MORC2 (MORC family CW-type zinc finger 2)

Organism: Homo sapiens
Source: ChIP-Atlas target genes
Method: ChIP-seq peaks within 1 kb of the transcription start site, averaged over public experiments; at most 1,000 genes are listed

Genes ranked by mean peak score (1000):
UBC, RAD52, DPH5, PIGK, FKTN, ZNHIT6, CIAO3, LINS1, ASB7, MTRNR2L2, UTP25, NEURL4, CLEC16A, CTNNBL1, MRFAP1, CNOT11, SLC31A1, FKBP15, NCOA5, MTRNR2L8, LEO1, MRFAP1L1, TOMM7, TSEN2, ATL3,
RBM33, TUBE1, FAM229B, RGPD2, RGPD1, YPEL1, NUDT9, DRAM2, CEPT1, ABT1, PSMB6, GGCX, CACUL1, CHEK1, EED, MBD4, IFT122, EMC8, COX4I1, EPRS1, PHAF1, TMTC3, CEP290, PKN2, RALGAPA1,
PDSS2, PARG, PHKB, ITFG1, PPP5C, EEF1G, HBG2, NOAZFP, ZMAT2, COA8, BAG5, DNAJC19, DNAJC9, PBRM1, GNL3, TAF7, MORC2, TGDS, KIFBP, ZZEF1, CYB5D2, TAF5, EIF3D, PRKAR1B, CHERP,
DLAT, MPC1, SENP8, MYO9A, CRLS1, SNX19, TIMM23, HAX1, NAA30, IPO8, TRAPPC5, CDK8, NOL6, CZIB, FAF1, ZNF862, DCAF8, DNASE1L1, ELP3, MKS1, RNF130, GOLGA7, DPY30, TTI2, WDR7,
DDI2, TASOR, E4F1, NSUN5, ZNF22, RPS16, NDUFS5, PCNX4, RNF111, MRPL15, LSM4, ZNF75A, TIGD7, KIAA2013, DHX40, PDPR, DMAC1, TBC1D23, RIC8A, BET1L, ZEB1, EEF1A1, SELENOF, HS2ST1, AFF1,
TAF13, STK25, POLE4, DNAJC11, ETFRF1, DNAI7, CWF19L2, MCTS1, USP48, ARFGAP3, RYBP, MZF1, TMEM177, E2F6, SDF4, B3GALT6, RIOK2, EIF3K, UBR1, GOLGA8A, FBRS, C10orf88, CSNK1G2, DGCR6L, ETFDH,
C4orf46, MEX3D, EIF4B, ZC3H15, LAMP1, NEFH, PER3, RNF7, MTRNR2L9, VPS16, PCED1A, HDAC2, SH3BP5L, DNAH14, CEP192, ZNF280D, ANXA7, CCDC174, PTPRS, AASDH, BIRC2, TRIM44, FOXK1, ENO1, TIGD1,
EIF4E2, KCNC3, TMEM185B, SLC7A5, ZC3H10, PRR3, GNL1, SELENOO, EXO5, RAB4A, TMEM70, GGACT, RNF227, SYCE2, GNAL, SFR1, TEX22, SDF2L1, ZBTB22, PET117, KAT14, DDX25, AFG2A, NUDT6, VPS29,
RAD9B, KIF15, KIAA1143, MRPL40, HIRA, PSMB2, GNAI3, ODC1, RNF139, MFN1, CTPS1, NDE1, MARF1, HEXD, WDR33, ZFR2, CDC16, ZFYVE27, NME6, CDIP1, RUVBL1, EEFSEC, CDK7, SNX15, SEMA3D,
MAP4K1, WFDC3, DNTTIP1, TUBGCP3, ZNF485, KPTN, FOXRED2, ZNF32, SHISAL2A, MAPK1, ZNF34, RIPK1, PSMD8, LZTR1, LEMD3, ZNF594, CLCN7, MTRNR2L10, LSS, ASCC3, ZNF606, TTC23, RAB3GAP2, SLC33A2, RRP1B,
HSF2BP, SKIC3, ARSK, SYNPO2, SRP19, RTL10, GNB1L, RPL31, ZCCHC7, TMED1, GOPC, MRPS16, TEX30, SUMO3, EVI5, EDF1, CCDC88C, HLTF, THAP5, DNAJB9, RPS6KL1, NUP160, ZIK1, PLLP, DHRS4L2,
LRRC10B, HAT1, RPP25, RNF32, ABCC4, TSEN15, ZNF232, METTL13, HLCS, STAG3, GPC2, DUSP23, ZNF239, SMC1B, RIBC2, EXD1, CHP1, FAM111A, AGPS, UTP14A, DUSP2, CASP2, ZC3H11A, NTMT2, PRDM2,
RPIA, PSMD5, ZNF124, FAM120B, NUDT15, HHIPL1, CCDC85C, NSD2, ERRFI1, IARS1, RPA2, HROB, HBQ1, TRIM71, ZNF518B, NDUFAF2, ERCC8, ALG8, FAM76A, ZNF281, WDR36, PIGZ, GLS2, ZNF628, FMNL3,
SH3YL1, CLASP1, ACP1, MAP10, KPNA4, PROSER1, NHLRC3, CDK5RAP3, NBPF1, MED31, KHSRP, C17orf100, AK2, KCNA7, FAN1, ANXA2R, CTXN1, SYT1, ZNF202, RHBDD1, CYB561, KCNIP4, HES6, RNF169, MRPL53,
DNAJC3, CTBP1, TRIM59, SRP9, NTSR2, XKR9, LACTB2, ACTN2, UBE2G2, UBE2Q1, NQO1, UCKL1, OPN3, CHML, ECHDC3, HESX1, MLH3, BNIP3, LIMD2, CERS6, FZD8, GP1BB, VSNL1, TAOK2, ELOVL3,
ASCL2, EZR, PRELID3A, NGLY1, GET4, WDR77, ATP5PB, DIO3, SAV1, SEH1L, NOP14, GRK4, UTP3, C15orf40, NETO2, SPAG7, SGMS2, CMTR2, ZNF785, IKZF3, LYPD3, FRG1, ZMYM4, ZSCAN12, MFAP1,
BCR, ZNF623, ZNF3, FAIM, TRA2B, PGAP2, TSC1, GFI1B, ZNF16, NADK2, GPR156, MIS12, DERL2, ZSCAN29, TUBGCP4, PAXBP1, CCDC112, TIGD2, TBX10, ZFP69, UBE2V2, GPR180, ELAPOR2, PPP1R3D, FAM217B,
RNF212, KPNB1, RANBP3, RAMAC, NBR1, PLEKHG4, MSH5, MICA, CAMSAP1, FAM221A, SENP1, PFKM, EFHD1, ZNF334, CCNJ, GLO1, ZNF507, DGCR8, SFMBT1, PRICKLE1, HEMK2, MTF2, DNPH1, PMS2, EIF5A2,
AIMP2, JMJD8, GPR62, GBA1, TMEM268, KDM3A, HMGN3, FLOT1, GLYATL1, BDH1, AIP, LONRF2, DCAF10, SLC25A10, HSPE1-MOB4, HSPE1, HSPD1, L2HGDH, DMAC2L, FAM227B, DTWD1, ANKRD28, POLDIP3, CSTF2T, SKA3,
PSMA1, MRPL57, GGA2, CNTRL, C5, ADNP, PNPO, PRDM14, AJUBA, ERCC6L2, CENPS-CORT, CENPS, YBEY, MCM3AP, PGRMC2, GGCT, FUCA2, BRWD1, YTHDF1, UTP18, SGTA, MBTD1, VARS1, TRNT1, TBC1D15,
KLHL20, EN2, KIAA1586, SLC15A3, RABGEF1, PCMTD2, PPM1N, LYRM2, AKR1E2, FAM43B, E2F5, NDUFS7, SIMC1, HENMT1, FNDC3A, SURF6, ZNF37A, GTF2IRD2B, ABHD16A, KLHL35, EPC2, MTHFD2, DPY19L4, AGBL3, ZNF786,
SRSF4, SOS1, POGLUT3, IFNAR1, NAPEPLD, AATF, ARHGAP45, SMIM10L1, PRH1-TAS2R14, MMUT, CENPQ, SPDYA, NADK, NUP214, EGR2, ZNF783, WARS2, TINF2, MLH1, GINS3, EPM2AIP1, PPFIA4, TMEM62, PRKAR1A, INTS12,
GSTCD, RCOR3, PCDHA11, GABPB1, F8A3, F8A2, F8A1, F8, RPL37, CRELD1, CLN6, ISM1, CENPBD1P, MKX, SURF4, SDCBP, PRKAB2, DUS1L, CHD1L, PDIA4, DHRS4L1, TCF20, DMAP1, MTREX, EZH1,
DHX29, TRMT2A, RANBP1, FJX1, EPB41L5, EIF2B3, PAQR7, THEM6, CHAMP1, B3GALNT1, WTAP, SOD2, COLGALT1, THAP7, SPART, NOC3L, ZNF200, PRR13, HMCN2, MPV17L, WDR74, NDUFAB1, RABL3, GTF2E1, ABHD6,
PIGW, MYO19, PUS7L, IRAK4, FAM184B, MYO15B, ZNF502, IFT70A, PRRC2B, SLX9, EPB41L4B, BMS1, PLK2, MRTO4, EMC1, GCK, PSMD7, RFX1, SLC6A4, ADI1, FZD4, CYCS, AKR1A1, ZNF197, UBB,
COMMD6, MPHOSPH6, DHX34, TRIM62, KHDC1, ATP7B, ALG11, WDR81, KMT2A, SPATA1, GNG5, ZFPM1, SSBP4, KLC2, COMT, ATXN7L1, AK4, PUM2, MCUR1, SH3BP2, HNRNPF, TMEM80, RRN3, EPM2A, DEAF1,
LTBP4, DIPK1A, HCRT, CWC25, CDK11A, ZSWIM7, TTC19, SRSF7, LAMC3, HAGH, GALNT14, FAHD1, CENPM, ZNF776, TEX10, CAMTA1, DHDDS, CYP2R1, ZNF691, KBTBD7, CEP41, STX16, HYLS1, ARHGEF35, RPS13,
LUC7L, LCLAT1, FOXK2, BMPR1B, RAX, C1orf159, FZD9, ATMIN, ZNF12, TMEM44, SNX32, RNF144A, PDE3B, KIF17, COPS7A, ZNF280C, RPS29, PSMD9, MBNL1, KEAP1, HPD, COMMD1, CCT4, RNF157, PPM1A,
PFN2, P2RY1, ACBD6, STX6, PM20D2, NPL, LRP2BP, ANKRD37, ZSCAN32, ZNF174, NEK3, MEIOC, KLRG2, HDAC4, CT83, ZNF614, NCBP2AS2, NCBP2, HERC2, ZC3H7A, MIF, EIF1AD, BANF1, AVEN, EIF4EBP2,
ZNF396, NR1D1, MTERF1, MRPL3, RPS7, NUDT4B, LRIF1, ARHGAP39, TPGS2, AKT3, ZNF263, SLC49A4, NMRAL1, MTMR7, HSPBAP1, HMOX2, ANK2, REEP3, LY75-CD302, LY75, LANCL2, JMJD1C, ZBTB32, SPINDOC, ATP9B,
ZZZ3, ZNF134, TSPYL5, PURB, HIC2, DERL3, SLC25A5, SETMAR, LIG4, HLF, GCHFR, CACNA1D, ABHD13, ZNF274, MSANTD4, ATAD2B, TCF12, KLHDC7A, H2BC5, H1-4, FASN, DLEU7, CPQ, C3orf70, RFC1,
EYA1, ARHGEF5, THNSL1, RGS6, PRKACB, MIOS, DDAH1, CDPF1, ZC3H6, REEP4, PODXL2, PIGC, PDIA3, METTL18, KMT2D, GJB7, FGFBP3, EIF3E, COQ8A, CLDN11, FIRRM, PSMG3, PEX3, LRRC8D, FBXO30,
ADAT2, PRKDC, PDXP, MXD1, MCM4, CALM1, AKAP10, ZNF540, ZNF470, SFT2D3, PUS10, PEX13, CENPF, ALDH1B1, ACSF3, ZNF302, ZBTB45, THAP10, LRRC49, CAMK1G, USP14, SLBP, NHLRC1, ITGB3BP, EFCAB7,
DGAT2, HPS3, ZNF879, DYNLT2, NKAIN1, ERMARD, SULT4A1, SHLD2, SFT2D2, NOC4L, MANEAL, GLUD1, DIP2A, DDX51, C15orf61, ARHGEF10, PLXNB2, CMTM4, ZNF132, VPS28, PGBD1, RMP64, MCC, FANCD2, CNOT2,
STAT5A, SNAP29, PI4KA, LRRC8B, DST, C18orf21, BEND6, ZNF251, PHYHIPL, PHKA2, PAPOLA, MACF1, DCP1A, CTSF, CLN5, S100A13, MFF, HNF4G, COL9A1, CHTOP, ZNF451, USP47, TRAF6, TPBGL, RAG1,
HSPA1B, CALHM6, ZBTB12, RNMT, MIMS1, CNN3, CLTCL1, ZSCAN5A, TRIM36, SLC16A3, PSENEN, PDCD5, HTATIP2, GPX1, CTNNB1, VENTX, SLC39A8, CCND2, ANKRD46, ZNF292, TOP3B, NUTM1, NOP10, HTATSF1, HSP90AA1,
ASF1A, MAP2K7, IGFBPL1, CELSR2, BCL9, AP3S2, ADARB2, ZNF8, ZNF621, ZNF300, TEAD4, SLC24A1, MARS2, INTS14, HSPA1L, HSPA1A, COA7, URGCP, UBE2D4, MAGEF1, FGF8, BRCA1, BCAR1, ZNF518A, ZNF266,
ZNF165, USP46, CTCFL, COMMD2, CCDC71L, ZNF454, IRX4, CUL1, CENPVL2, CENPVL1, TOR1AIP1, PIK3R3, ING5, CCS, CCDC87, KLF11, GPR150, GDI2, EIF1B, ZNF14, MAPKAPK5, HOXC13, H1-2, TDP2, TCAIM,
NUP54, DUS2, DDX28, CYREN, ACOT13, SNAI1, NFYC, FAM174A, SNRNP25, POLR3K, POLR3G, NUF2, MBLAC2, HNRNPA1, CBX5, PXDC1, IGFBP4, IGF2BP2, FANCA, CYP2U1, USF1, KBTBD12, H4C12, DLD, TBX1,
REXO4, MSL2, ANAPC7, ZNF214, WDR37, SUGCT, P3H4, NLRP14, MPLKIP, TARBP1, ST3GAL3, POU4F1, SACK1F, C7orf25, SLC35A3, RBM15B, PAF1, MKRN3, IRAK3, DDX50, MBTPS2, TSLIG3B, DR1, ALG1L1P, KCNA3
